Organism: Mus musculus
Source: miEAA, GO Annotations indirect mature

microRNAs (3):
mmu-miR-1199-5p, mmu-miR-434-3p, mmu-miR-340-5p

microRNA set: axonemal dynein complex assembly (GO:0070286)
